Organism: Bacillus subtilis 168
Source: iModulonDB, dataset modulome
Method: independent component analysis of an RNA expression compendium
Expression variance explained: 1.33%

Member genes:
- pyrP (BSU_15480): uracil permease [Nucleotide transport and metabolism]
- pyrB (BSU_15490): aspartate carbamoyltransferase [Nucleotide transport and metabolism]
- pyrC (BSU_15500): dihydroorotase [Nucleotide transport and metabolism]
- pyrAA (BSU_15510): carbamoyl-phosphate synthetase (glutaminase subunit) [Nucleotide transport and metabolism]
- pyrAB (BSU_15520): carbamoyl-phosphate synthetase (catalytic subunit) [Nucleotide transport and metabolism]
- pyrK (BSU_15530): dihydroorotic acid dehydrogenase (electron transfer subunit) [Energy production and conversion]
- pyrD (BSU_15540): dihydroorotic acid dehydrogenase (catalytic subunit) [Nucleotide transport and metabolism]
- pyrF (BSU_15550): orotidine-5-phosphate decarboxylase [Nucleotide transport and metabolism]
- pyrE (BSU_15560): orotate phosphoribosyltransferase [Nucleotide transport and metabolism]

iModulon: PyrR iModulon
Regulator: PyrR
Category: AA/Nucleotide Metabolism
Overlap with the known regulon: precision 100%, recall 90%
